Organism: Homo sapiens
Source: miEAA, NPInter mature

microRNAs (6):
- hsa-miR-339-5p
- hsa-miR-379-3p
- hsa-miR-215-5p
- hsa-miR-192-3p
- hsa-miR-3529-5p
- hsa-miR-376c-3p

microRNA set: NONHSAG007514
